# ZBTB33 (zinc finger and BTB domain containing 33)

Organism: Homo sapiens
Source: ChEA3 tissue library, breast
Content: genes co-expressed with the factor in samples of this tissue

Co-expressed genes (300):
FAM199X, ARL5B, ZBTB6, RLIM, XRN2, RC3H2, HNRNPH2, SOCS4, TOP2B, RNGTT, PDIK1L, MIER3, ZNF654, SP3, ASB7, ZNF146, CAND1, LARP4, ZNF322, MATR3, MBLAC2, ATP11C, PHF6, SMARCA5, MMGT1,
SPOPL, DDX6, EIF3E, UBE4A, OTUD6B, NKRF, MIB1, GNA13, PRELID3B, RBAK, ZNF510, ANKIB1, ZNF12, MED13, GTF3C4, DYRK2, AGGF1, ZDHHC20, ZNF572, RBM27, FHIP2A, TRUB1, ZZZ3, ZNF184, CCNT1,
LTN1, UBR3, DNAJC13, NCBP1, ARHGAP12, LMBR1, OCRL, TRIP12, TBK1, PPP4R2, XPO1, HECTD1, LRPPRC, TMLHE, ZNF75D, RBM12, ZFP1, ICE1, WAPL, FUBP1, RBM12B, SAMTOR, CMTR2, C3orf38, SCAF8,
MAP4K3, NBN, PRKAR1A, SNX4, ACBD5, MAP3K7, DHX40, STT3B, RPRD1A, CCDC47, FBXW11, CLTC, LYSMD3, STAG1, PSMD10, AKAP11, OSBPL11, SUCO, ZNF280C, ANKRD18EP, ZNF627, FAM91A1, PPP1R15B, SPIN1, CREB1,
RPE, VBP1, ZBTB1, PAPOLA, PIK3R4, BCLAF1, GSK3B, FEM1B, PANK3, TMEM184C, ERCC6L2, SIX4, SCAMP1, SPAST, DHX9, ZNF845, ARMCX5, MTFR1, OXR1, DICER1, RMP64, RANBP2, ZBTB41, NRAS, HS2ST1,
AZIN1, ZUP1, TOPBP1, CANX, PPAT, PDS5A, SACK1B, SIKE1, BAG5, RNF6, TAF7, DPY19L4, MAP3K2, CPNE3, CNOT1, RAB22A, DMXL1, EFR3A, IDE, PTBP3, STAM2, DDX3X, PARG, SUPT16H, GFM2,
YTHDF3, GZF1, EPB41L5, UBXN2B, HLTF, MAP10, UBQLN1, EIF4B, ATP6V1C1, APPBP2, ZNF41, TLK2, LAMP2, JADE3, YWHAZ, YME1L1, SMG8, CDC23, SCYL2, INTS2, SNX14, KPNA1, R3HCC1L, VTA1, ZFP62,
C1GALT1C1, AP1G1, SELENOI, MAPK6, GSKIP, COG3, SLC35F5, USP32, TAF9B, KDM5B, VIRMA, RNF139, IREB2, AP4E1, ZMYM4, APC, AP1AR, TAF2, SMARCAD1, ENOX2, GTF2A1, ZBTB21, VMA21, CCNJ, TMED10,
ARPP19, CHIC1, CCDC117, ZNF24, GDI2, TADA1, ZNF227, MAN2A1, NUP153, PRKAB2, USP12, TWF1, CUL2, NOL11, ZMYM1, TRIQK, TMED7, XPO4, ZNF217, NUP160, PPP6R3, PSMD12, ZNF148, PIKFYVE, ARFGEF2,
CNOT8, ZNF449, DCP2, ZBTB26, ZMYM2, SETX, LRRC40, PTPRK, FANCM, ZMYND11, SMAD5, BTBD1, RRN3, XRCC5, SGMS1, GPD2, CUL4B, TMED8, ACAP2, UTP14A, SLC25A24, MOB1A, RAD17, GOLGA5, CRNKL1,
VN1R83P, ZHX1, PRRC1, C6orf120, ZBTB10, OSGIN2, STK26, ZNF287, STX6, SYNCRIP, MSH2, ATPSCKMT, MARCHF7, FAM171B, MFAP3, POLR3F, HELZ, ATG2B, ATR, KDM4A, SPTY2D1, CHUK, DPM1, FBXO34, MB21D2,
LMBRD2, ATF1, SLC25A43, EEIG2, SNX30, ORC5, ATMIN, G3BP1, MOSPD1, GABPA, RAB39B, CBLL1, BLTP3B, RPS6KB1, ZNF484, ZBTB11, KDM3B, DHX15, CSDE1, USP9X, SLC38A1, ANKRD46, KIF5B, ERBIN, ZNF140
